Organism: Drosophila melanogaster
Source: Gene Ontology annotations
Aspect: molecular function
Evidence codes: IDA direct assay

Genes annotated directly (1):
- CG13321 (uncharacterized protein): enables, IDA PMID:38324702

GO term: rhamnose binding
Binding to the D- or L-enantiomer of rhamnose.
Identifier: GO:0033296
Parent terms: is a monosaccharide binding
